Organism: Homo sapiens
Source: Enrichr library Jensen TISSUES
Set type: genes or proteins expressed in a tissue or cell type
Resource: http://tissues.jensenlab.org/

Genes (33):
AFDN, CDH17, CDH1, CDH11, INS, GPBAR1, FFAR4, GLP2R, FFAR2, DPP4, GCG, GPR119, FCGR2A, STC1, SCP2, FCGR2B, ICAM1, CD40, GIP, INSL5, FFAR1, WNT3A, PCSK1, FFAR3, PYY,
H2BC21, FABP1, XK, DHDH, RXFP4, GLP1R, NECTIN1, CSF1

Gene set: NCI-H226Br_cell
